Set: Neonatal epileptic encephalopathy due to glutaminase deficiency ORPHA:557064
Species: Homo sapiens
Database: Enrichr library Orphanet Augmented 2021
Set type: genes associated with a disease
Resource: http://www.orphadata.org/

Genes (101):
ACSL4 ACTR3 ADAM10 AGFG1 AKAP11 ANKIB1 ARFGEF2 ATF2 ATM ATP11B ATP13A3 ATP2B1 CCDC82 CDC50A CDK17 CHM DNAJB14 DPP8 EDEM3 EFR3A EPG5 ERBIN EXOC5 FAM13B FAM91A1
FBXL3 FGFR1OP2 FHIP2A FRYL GLS GNPDA2 GOPC GPATCH2L HERC4 HSPA13 ITCH LNPEP MACF1 MAN2A1 MBNL1 MIGA1 MKLN1 MON2 MTMR6 MYCBP2 NEK7 OSBPL8 PIK3CA PIKFYVE PJA2
POLK PPP1R12A PTAR1 RAB11FIP2 RAB3GAP1 RAB8B RANBP2 RAPGEF6 RASA1 RASA2 RIC1 RICTOR ROCK1 SACM1L SACS SEPTIN7 SETX SGTB SKIC3 SLC25A46 SLC4A7 SLC5A3 SMG1 SPCS3 STXBP5
TACC1 TAOK1 TASOR TMX3 TNPO1 TRIP12 TRPM7 UBA6 UBR1 UHMK1 UHRF2 USP12 USP34 USP45 VCPIP1 VPS13C VPS50 WASHC4 ZBTB1 ZBTB11 ZDHHC17 ZDHHC21 ZFC3H1 ZMAT3 ZNF148
ZNF654
